Organism: Mus musculus
Source: Gene Ontology annotations
Aspect: molecular function
Evidence codes: IBA biological aspect of ancestor; IDA direct assay; IEA electronic annotation; ISO sequence orthology; ISS sequence or structural similarity

Genes annotated directly (5):
- Atp13a3 (ATPase type 13A3): enables, IBA
- Atp13a2 (ATPase type 13A2): enables, ISS; IBA; IEA; ISO
- Slc45a4 (solute carrier family 45, member 4): enables, IDA (part of behavioral response to pain; occurs in plasma membrane) PMID:40836097; IEA; ISO
- Atp13a5 (ATPase type 13A5): enables, IBA
- Atp13a4 (ATPase type 13A4): enables, IBA

Further genes annotated to more specific terms (8):
- Pou2f2 (POU domain, class 2, transcription factor 2)
- Slc18b1 (solute carrier family 18, subfamily B, member 1)
- Slc22a1 (solute carrier family 22 (organic cation transporter), member 1)
- Slc22a16 (solute carrier family 22 (organic cation transporter), member 16)
- Slc22a2 (solute carrier family 22 (organic cation transporter), member 2)
- Slc22a3 (solute carrier family 22 (organic cation transporter), member 3)
- Slc47a1 (solute carrier family 47, member 1)
- Slc47a2 (solute carrier family 47, member 2)

GO term: polyamine transmembrane transporter activity
Enables the transfer of polyamines, organic compounds containing two or more amino groups, from one side of a membrane to the other.
Identifier: GO:0015203
Parent terms: is a transmembrane transporter activity
Child terms with annotated genes: spermine transmembrane transporter activity (1); polyamine:proton antiporter activity (1); ABC-type polyamine transporter activity (3); putrescine transmembrane transporter activity (7); spermidine transmembrane transporter activity (5)
